# ubiquitin conjugating enzyme binding

Organism: Homo sapiens
Source: Gene Ontology annotations
Aspect: molecular function
Evidence codes: IBA biological aspect of ancestor; IDA direct assay; IEA electronic annotation; IPI physical interaction

Binding to a ubiquitin conjugating enzyme, any of the E2 proteins.

Genes annotated directly (16):
- ARIH1 (ariadne RBR E3 ubiquitin protein ligase 1): enables, IPI with UBE2L3 PMID:23707686; IPI with UBE2L3 PMID:24076655; IPI with UBE2L3 PMID:27565346; IBA
- ARIH2 (ariadne RBR E3 ubiquitin protein ligase 2): enables, IPI with UBE2L3 PMID:24076655; IBA
- AUP1 (AUP1 lipid droplet regulating VLDL assembly factor): enables, IPI with UBE2G2 PMID:21127063; IPI with UBE2G2 PMID:21857022; IPI with UBE2G2 PMID:23223569
- FOXL2 (forkhead box L2): enables, IPI with UBE2I PMID:19744555
- GRIK2 (glutamate ionotropic receptor kainate type subunit 2): enables, IEA
- MARCHF6 (membrane associated ring-CH-type finger 6): enables, IPI with UBE2G1 PMID:15673284
- MARCHF7 (membrane associated ring-CH-type finger 7): enables, IPI with UBE2K PMID:18410486; IPI with UBE2N PMID:18410486; IBA
- PPARA (peroxisome proliferator activated receptor alpha): enables, IPI with UBE2I PMID:19955185
- PRKN (parkin RBR E3 ubiquitin protein ligase): enables, IDA PMID:10973942; IPI with UBE2G1 PMID:11439185; IPI with UBE2J1 PMID:11439185; IPI with UBE2L3 (occurs in frontal cortex) PMID:12628165; 1 more
- RNF125 (ring finger protein 125): enables, IPI with UBE2D1 PMID:27411375
- RNF180 (ring finger protein 180): enables, IBA; IEA
- SIAH2 (siah E3 ubiquitin protein ligase 2): enables, IBA; IEA
- TOLLIP (toll interacting protein): enables, IBA; IEA
- TRAF6 (TNF receptor associated factor 6): enables, IDA PMID:23776175
- TRIM72 (tripartite motif containing 72): enables, IEA
- ZMYM2 (zinc finger MYM-type containing 2): enables, IPI with UBE2B PMID:12776193

Genes annotated directly: enables, IBA (10):
UBE3D, ANKIB1, RNF19B, RNF144A, RNF217, SIAH1, RNF19A, RNF144B, RNF14, SIAH3

Identifier: GO:0031624
Parent terms: is a ubiquitin-like protein conjugating enzyme binding
